GO term: ribonuclease P RNA binding
Species: Danio rerio
Database: Gene Ontology annotations
Description: Binding to RNA subunit of ribonuclease P.
Identifier: GO:0033204
Synonyms: RNase P RNA binding
Parent terms: is a RNA binding
Aspect: molecular function
Evidence codes: IBA biological aspect of ancestor; IEA electronic annotation; ISS sequence or structural similarity

Genes annotated directly (2):
- pop5 (POP5 homolog, ribonuclease P/MRP subunit): enables, IEA; ISS
- rpp38 (ribonuclease P/MRP 38 subunit): enables, IBA
